Signature: Ovarian_Bonome08_263genes
Species: Homo sapiens
Database: GeneSigDB
Description: Table S2. Among the optimally debulked tumors  263 probe sets were significantly associated with survival (P < 0.01; false discovery rate  0.84) based on Cox regression analysis
Tissue: Ovarian
Study organism: Human
Platform: affy_U133A
Source paper: PMID 18593951, TableS21

Genes (241):
AASS, ABCA6, AC110814.1, ACKR4, ACOT13, ACTR5, ADCK2, ADCY1, AKR1B10, AL603926.1, ALDH6A1, ANKRD55, ANXA1, ANXA9, APBB2, AQP3, ARHGAP24, ARNT, ARPC2, ATF7IP, ATG2B, ATP6V1H, BAG1, BBOF1, BBS9,
BHMT2, BTBD1, BTN2A1, C6, CA5B, CAMSAP1, CCDC170, CCDC181, CCND3, CCT5, CDK19, CEMIP, CFB, CFI, CHD1L, CHRNA1, CIB1, CILP, CKLF-CMTM1, CLDN10, CLIC1, CLTA, CMTM6, COL4A6, COQ2,
CP, CRY2, CSRNP2, CUX1, CYB5R1, CYLD, DAAM1, DACH1, DHPS, DNMBP, DNPH1, DOK5, DOP1A, DPPA4, DSTNP2, ECEL1, EFS, EIF2S1, ELOVL1, EMC1, ENDOD1, ENDOU, ENSA, EXD2, EYA4,
FBXL18, FKBPL, FLG, FLOT1, FLT1, FOXN3, FSCN3, FYN, GAA, GADD45GIP1, GFRA1, GGA2, GGT1, GH2, GMPR, GOSR1, GPR39, GSE1, GSN, GULP1, HOXA10, HOXD1, HYMAI, ICAM3, IFI16,
IQGAP1, IQGAP2, IRF2BP1, IRGQ, ISCA1, ISG20, ITSN1, JMJD6, KCNK5, KDM6B, LEFTY2, LRP4, LRP6, LY6E, MAD2L1BP, MARK4, MATN1, MCTP1, MCTS1, MCUB, MSANTD2, MTMR9, MTUS2, MYL12B, MYO15B,
NCOA1, NDRG3, NDUFA1, NDUFB2, NDUFB3, NDUFS6, NEDD8, NFS1, NKIRAS2, NR2F2, NSD1, NTNG1, OPA1, OPTN, OTUD3, PALS1, PCK2, PCM1, PCNX1, PCNX4, PCSK5, PCTP, PDCD1LG2, PDE3B, PDIA5,
PDZK1, PELO, PFAS, PGAP3, PGCKA1, PHACTR2, PHC1, PLAAT4, PLAGL1, PLSCR1, PLXNB1, PRKDC, PSD3, RAB11A, RBX1, RGPD8, RGS14, RGS3, RHOBTB3, RNF5P1, RP1-170O19.21, RUNX1, SACS, SAMD4A, SAT1,
SCAF4, SEC61B, SH3GL1, SIM2, SIRT3, SIRT5, SLC14A1, SLC15A1, SLC16A10, SLC19A2, SLC29A3, SLC3A1, SLC67A2, SLCO1A2, SNAP29, SNRPD3, SON, SOX11, SOX14, SP100, SP4, SPATA2, SPR, SPTLC2, STC2,
STK32B, SV2C, SYNJ2BP, SYT1, TAGLN2, TBC1D13, TCF3, TDP2, TECPR2, TKTL1, TLE2, TM2D3, TM4SF1, TMED3, TMEM8B, TPSAB1, TRAPPC10, TRIL, TRPC6, TSPO, TUBB4A, UBB, URI1, VAMP8, VPS41,
WASF1, WDR83OS, WHR1B, YIPF2, ZBED4, ZFAND6, ZFP69B, ZFYVE26, ZFYVE9, ZHX3, ZMIZ1, ZMYM2, ZNF354A, ZNF529, ZNF780B, ZSWIM1
